Organism: Homo sapiens
Source: Enrichr library Enrichr Users Contributed Lists 2020
Set type: gene lists contributed by users
Resource: https://maayanlab.cloud/Enrichr

Genes (867):
UNC13A, MYO1E, UBR2, GFRA4, RBM6, DNAJA1, SPRY1, TOP1MT, PMS2, LSM14A, SNRNP40, UROD, GDNF, NDRG1, PAX1, NME7, SEC31A, CLPP, CTSO, TMEM42, SAMD12, NAA11, KRTAP10-11, G3BP2, SLC43A1,
CDO1, AGR2, PTGES3L, HRH2, SPACA1, CNPY2, COG4, ARHGAP27, RRP1, RBP7, PYGL, IL22RA2, COPS4, ENTHD1, DHRS4L1, EPC1, ZNF324, KRTAP10-3, RABL2B, TNFRSF10A, SLC33A2, CPNE2, LMAN1L, ACLY, SPATC1L,
BFSP1, TPD52, TRIM21, GMPR, NACA, SLC35G6, CRBN, SLN, PITPNC1, HS3ST5, GLIS1, NODAL, EIF6, PTK7, ZNF286B, FRAS1, PDIA2, URM1, TTC39A, ALS2CL, HOPX, NTF4, ERRFI1, BPIFA3, HSD17B3,
NCOA5, HPS1, VWA1, TEX2, FAN1, CROCC, CERCAM, S100A11, CHST1, SLC35G5, METTL15P1, EIF4B, ASPG, AURKC, ZNF208, LILRA4, ZNHIT3, AMY2A, SNX29P2, TRHDE, SLC6A5, MSRA, KRTAP10-9, AP5S1, CD36,
LAIR2, TMT1B, PABPC1L, AKR7A2, BPIFB4, THEMIS2, CNBD1, LRGUK, WNT4, TMEM176A, CELA2B, NMNAT1, PPIL4, TLE4, RHBDL3, TMEM108, CLEC18A, PPARA, VSTM5, TRIAP1, SDCBP, HBA2, AKR7L, RASA4B, RASA4,
TPGS2, MARVELD2, PFKL, ESPN, DEF6, TMEM74, HAUS6, TMEM114, SNX2, LRBA, C1QL1, NOP16, DNPH1, LILRB5, ZNF496, ANKRD60, CIC, FBXO27, RUNDC1, SYNDIG1, PKDREJ, NDUFAB1, RELN, AURKAIP1, SLC45A3,
BRCA1, FGF1, KLHL3, PHACTR4, ME1, RPL11, ART3, YBEY, UBE2G1, ASPA, SLC50A1, THAP3, GPHRA, RRP7BP, CASP9, CIZ1, HSH2D, ALKBH3, SLC30A7, CKMT1B, ESYT3, TMEM11, MED7, ITGB3, GGT2P,
LMAN1, PDE7B, PTGER2, LELP1, MRPS2, RNF111, ANO10, COG6, GGA3, NID1, CADM3, GINM1, ZC2HC1B, ABHD17B, SLC5A5, PITPNM2, CEP290, SLAMF8, JPH4, SLC16A6, TNFRSF21, GSTK1, DESI1, MTHFD1L, PPP3CC,
COPA, PTGDR2, RSBN1, CHCHD10, CHKB, TBX6, RUVBL2, SHMT1, KDM5B, IFNLR1, CDPF1, DNM3, GPHRB, DNAAF1, ZBTB22, ZNF880, KCNK18, TIMM17A, FOXQ1, IVD, PI4K2B, STX4, ERCC1, LCE3C, GXYLT1,
CASP2, ESD, WFDC1, RABL2A, KRT33A, BSND, RALA, PLXNA1, LCK, CLEC18C, ADAD2, THNSL1, CRIPTO, LGMN, COMTD1, TRIM27, KCNJ10, SAMD11, HSPA9, LILRB1, OXSR1, PAK1, SLC26A4, APOBEC3G, HBA1,
MRGPRX3, VIP, GRID1, SRPRB, IFI27, CDC20B, FAM135B, CTH, GRB7, PPP1R36, DEFB129, MYO1C, NRN1, CTSS, APOBEC3F, CYP2R1, LILRA6, LURAP1L, C4BPA, PSMB10, PHF13, RPL17, RCN3, CDC16, TNFRSF10D,
NUTM2F, NAPEPLD, CDC50A, GNA13, MLH3, PPID, AHI1, LILRA3, CHRNB4, CTXN3, BCKDHB, TSTD1, RFXAP, KRTAP4-1, IER5L, RRP7A, SYT5, TMPRSS5, SLFN11, ACAD9, NRBP2, BTBD7, HPR, C2CD5, FIS1,
TMPRSS11A, ZNF99, PYCARD, NFATC3, ATP6V0B, SPSB2, UGT3A1, SPAM1, NHLH2, CSPP1, MED17, BMP7, CLDN3, NUTM2G, KRTAP10-6, KRT26, VANGL2, CDC5L, LCE3A, ARMC12, RAB13, GAST, IFNK, ZDHHC11B, CMTM7,
MIER3, JAM2, HAUS2, MYO15A, ATP6V1H, ZC2HC1A, UBE2D3, DVL1P1, RPRD1B, WDR1, LCE3D, DHRS4, NDNF, LAPTM5, KCNA10, HSPBP1, FHDC1, LILRA1, BNIP2, TFAP2D, XCR1, THBS2, BSX, PRR14, KRTAP10-4,
SIT1, LAIR1, SIAH1, NUCB2, NUDT2, TRPV6, LMF2, AQP1, CYP24A1, TLL1, TMEM65, SENP2, GHDC, CEBPA, HMBS, DTX4, MORN1, TSPAN2, ZCWPW1, CDCA5, GGTLC3, TMEM184C, LARS2, CWC15, DOHH,
CCDC43, ZMIZ2, CLN5, GNA15, ART5, NUTM2B, PLEKHH3, ROBO4, DAPK1, ZFAND6, NEK1, GTF2I, ABHD14B, LRRC47, MZT1, POLR3A, DIP2A, NLRP4, SLC35A5, AMY2B, OGFRL1, TDRD7, CDC73, NOMO2, PTS,
ZFYVE9, IRGQ, CCDC97, EPN1, CSH2, BANF2, GGNBP2, FREM3, TMUB2, DVL1, SLC5A4, CKMT1A, ZBP1, ZNF878, CYB5R3, MIMS2, ACTRT2, TRABD, CRABP1, APRT, ZFYVE28, MRPL36, SLC35G3, RALBP1, CCDC88B,
TMEM33, MRGPRX2, PHPT1, ZNF764, EI24, DPEP2, SNURF, GGTLC2, TMEM128, REN, TYRP1, GGT1, SLC35F4, LDHB, STK3, MED31, IFI27L1, LILRA2, SCNN1B, ST14, WNT2, EPHB6, MRPL38, CCL4, SLC38A6,
NT5DC1, RPAP1, IFI27L2, MTRF1L, CTNNB1, AIFM3, OSGEP, KRTAP10-2, GABRB2, SERPINA9, DHX58, INCA1, VAT1, MADCAM1, CCL4L2, R3HDM4, SCML4, AMY1B, CD52, CSHL1, PIK3C2A, LAMA2, CRMP1, SETBP1, MYL12A,
IFT57, SYS1, DDX10, NLRP9, ELP6, SRM, AMY1A, NEK2, STX12, IGLL1, DOK6, MANBAL, TTLL6, APOBEC3D, GDF6, NOMO3, PAM16, AKR1B10, SLC7A7, DUOX2, KIAA1755, SLC24A3, RAB20, DECR1, TPP2,
SNRPN, GGTLC1, PRKRIP1, RAB32, MS4A12, ZKSCAN4, GH2, TCL1B, MYLIP, SETD4, CST11, APOBEC3B, FGF3, MRM1, IGLL5, CCDC157, CCDC117, ZNF91, APOBEC3H, TAS2R38, ADAMTS7, ABHD13, PTPRK, SYCE3, TMEM38B,
PLA2G4C, MCM3AP, PIH1D1, PDCD2, MED4, ZNF286A, INTS8, TGM1, RHBDD3, NKX3-2, CCT6B, ZKSCAN3, ARHGDIG, NUTM2E, CACNB1, CLEC12B, RLN3, CISD1, THAP7, AKR1B15, NCF4, SEL1L3, AKR7A3, ACAA1, GRB2,
SYNJ1, TXLNA, FARP1, NUTM2A, UNC93A, PITPNB, SCARF2, HERC1, SERPINA11, CBL, CD300LG, NKX2-8, RBFOX1, SGSM1, YTHDF2, ZDHHC11, AQP7, CEP78, ABCC12, SLFN13, ATG3, ROPN1, SNX29, LIN37, HMOX2,
HCAR1, NTSR1, RGS11, DHRS7, FOXR1, ELOVL7, KRTAP10-10, CELA2A, TXNL4B, MTFP1, MTIF3, IL10, RASGRF1, HIF1A, AQP7P3, EPB42, RPL14, METTL15, RPS6, CRIPTO3, TMEM229B, ARAP3, KNDC1, UQCRC1, SPTBN5,
STAU2, CSH1, LRRC46, ABTB1, PRPH2, PLIN5, FRG1, LCE3E, CAPN1, SCN10A, FYRD1, CCDC127, TMEM51, PEAK1, IL12RB2, TRIP4, EFEMP2, MEP1A, IGF2BP2, LRRC9, SH2D2A, RWDD2A, PPP2R5B, LTK, KRTAP10-5,
GSTP1, NSUN6, CCR8, DST, PTP4A2, NOMO1, TTYH3, UBL7, GH1, PGLS, ZNF107, GSTM4, WDR77, TNFRSF10C, RAMP3, SMUG1, COG5, WDR81, FCGRT, RASSF1, PPEF2, BATF2, GOLT1B, SPAG9, ZNF324B,
S100A8, REM2, ADAMTS17, FABP3, FRY, IGSF9, ROPN1B, SLC2A9, LCE3B, LSS, SPATA2, PSMB5, KRTAP10-8, NKAIN3, SLC38A8, MCMBP, NIPA2, MAGEL2, ZNRF3, BCKDK, CATSPER2, MMP13, CHTOP, COPS7A, CLEC18B,
VRK3, HOXC10, BRIP1, CD48, FAM114A1, RABEP1, CDK2, ZNF729, TNFRSF25, NDUFA5, GALNT10, SPO11, ALDH3B1, PYGB, CD164L2, VPS11, TTC38, PHTF1, AFP, TPST2, SCAF1, CABP2, GGT3P, SLC27A2, EDIL3,
CCNB1IP1, ESYT2, KXD1, INSC, AQP7B, COX4I1, ANAPC11, RSPH9, CLRN2, POPDC2, MYO1D, TCEA3, AMY1C, CLDN17, CD93, XIRP1, PROX2, TRIB1, MAP2K4, CGGBP1, GCHFR, HEXA, SAPCD2, MCHR1, DNM1,
LILRB2, COL6A5, LENG8, ACD, ADAM20, BST2, TNFRSF10B, ACTN1, LECT2, KRTAP10-1, SMIM17, TUBGCP4, ACSL5, TIMM9, LCE6A, UGT3A2, RAB19, NUTM2D, TXNDC15, LRRC38, MYL12B, STMND1, DDOST, HEMK2, PRKAR1B,
METTL3, DPH6, GPR18, CRLF3, TOP3A, ETF1, ANXA3, DHRS4L2, UPF1, RGS12, DYRK3, HP, ZAR1, ATF5, DNAAF3, MMD2, DHRS3, FGFR4, YME1L1, FOXA1, ELMO3, VPREB3, CAST, PSEN1, FMO2,
PRSS35, CSNK2A3, SFRP4, IFITM10, MEDAG, ATP6V1D, TXNL4A, UBE2D1, ABCA9, GDPGP1, COG1, SIRPD, CSNK2A1, UBL3, RTCB, API5, SRP68, UBAC2, DNAH5, CALR3, EIF2AK4, FAXC, KIF13A, MSX1, ARB2A,
NFKBIZ, CRYZ, XRCC6, HRH3, FOXB1, MMP14, GLG1, COL19A1, ZC3H12C, MRGPRX4, TTC23, OTOR, HOXB13, GSTZ1, AKAP9, FAM13A, STX1B, ZNF668, SOX4, CTDP1, SDSL, UBA52, WFDC9, BHLHA9, WWOX,
PPP1R13B, TERT, SCIMP, EIF3H, EMP1, RPS19BP1, LIN7A, FAM131C, USP49, WFDC5, ACAT1, CCNE2, ACAT2, MAEA, UBA5, SNX32, ZBTB41, NLRP10, NCOA2, KLK4, PEX11A, MDM4, LGSN, TACC3, KRTAP10-12,
CCL4L1, PTAFR, PAQR8, ST6GALNAC4, TSPAN18, ME2, HSPH1, SEMA4A, SCFD2, SLC35G4, SDHB, RASD1, PREX1, TM9SF2, HOXB4, MYH15, RPL7

Gene set: significant predicted expression association to kidney failure
